Transcription factor: ZNF511 (zinc finger protein 511)
Species: Homo sapiens
Database: ChEA3 tissue library, skin
Content: genes co-expressed with the factor in samples of this tissue

Co-expressed genes (300):
MLST8, ADISSP, LSM7, NUBP2, MTFP1, PRELID1, MZT2B, MRPL11, MRPL12, YDJC, PIN1, PRR7, DDT, METTL26, MZT2A, PPP1R14B, ZNHIT2, RPS28P7, NICOL1, EMC6, CCNQ, PUSL1, PHF5A, B4GALT2, POLE4,
NDUFAF8, URM1, SSNA1, SIVA1, TUSC2, ERI3, BAD, MPDU1, DCXR, RAB5IF, SNRNP25, HRAS, NHP2, SLC25A39, NLE1, RPS19BP1, SLC2A4RG, BAX, SELENOH, TMEM141, AC016700.6, NPM3, COPRS, TMUB1, MANBAL,
MRGBP, MRPS34, SUMO3, AP2S1, DNPH1, TSSC4, SRM, DGCR6L, PEX10, COX8A, JTB, PYCR3, SCAND1, ISOC2, FAM174C, TIMM13, TSPAN17, POLD2, ATP5F1D, LSM4, CTU2, DYNC2I2, RNF126, SDHAF1, POLR2E,
TOMM6, MRPL37, ACD, ECSIT, RPLP0, TNFRSF6B, CPA2, AC007325.4, FDX2, NSMF, UBE2S, GFER, MYBL2, GPX1, AC004556.1, ATP5MF, BABAM1, STX10, DPH2, ARL6IP4, TEDC2, SDF2L1, STK16, FASTK, RP11-408P14.1,
CCDC124, NABP2, EIF3G, CLPP, RPS21, C1orf122, DDN, ATAD3A, CHLSN, ELOF1, METRN, E2F1, UBL4A, METTL27, ALYREF, MYL6B, DTYMK, RUVBL2, C19orf33, ZDHHC12, PMF1, POMGNT1, NT5C, PAXX, MRPL38,
POP7, MCRIP2, NXT1, LAGE3, LAMTOR1, FAU, YIF1A, APRT, PTGES2, MRPL4, H2AX, STRA13, RP1-199H16.6, SEC61B, SLC25A1, TSEN54, DCTPP1, ENTR1, UXT, SGTA, CLMB, NT5C3B, RPS2P5, GTPBP6, IMP4,
ATG4D, TIMM10, SLX9, IRAK1, MVB12A, TARBP2, RPS6KB2, POLR2J, PRSS21, EMD, COPE, BORCS8-MEF2B, THOP1, ZNRD2, DRD2, TMEM222, C19orf47, SSBP4, MT1E, RPUSD1, FBL, CARD19, TMA7, INO80E, POC1A,
MRPL41, PRMT1, BBLN, CDK4, KCTD17, AC004967.7, RPL22L1, WDR18, DDX49, MRPS12, HDHD5, MPG, DPM2, TOMM40, DDA1, ZDHHC16, RPL27A, MRPL52, RABAC1, MAZ, TCEA2, NDUFS8, DUS3L, CCNO, ELK1,
ZNF787, SLC25A10, UBE2M, HOXD3, CSF3, GRWD1, AC012314.1, AC012314.2, AC012314.3, AC012314.4, AC012314.5, AC012314.6, ZNF219, DOHH, ZNF593, MIF, PTPA, C19orf25, RELL2, MRPS24, PRR22, RPL29, BRMS1, TAF10, MTLN,
UCK1, RPS5, MT2A, ABHD16B, MRPL51, NDUFB10, DEF8, TSR3, ADRM1, COA4, BET1L, BANF1, RPS15, TRAF7, SPINDOC, SNX17, RRP7A, NUDT16L1, SNRPB, BCL2L12, ELP5, SENP3, WDR4, NOC4L, DCUN1D5,
ARMC6, CCNB1IP1, CHCHD10, C11orf98, RP4-742C19.12, CDCA5, RPS6KA4, CTDNEP1, NDUFA11, TMEM160, SIGMAR1, RPS12, CISD3, RP11-573D15.1, ZNF205, SNRPD2, ZMYND19, ST6GALNAC4, TGM4, OAZ1, ASL, CKS1B, LSM2, ATP5ME, NRL,
MRPL53, FNDC4, TUFM, TIMM17B, TNFSF9, E2F4, GET3, BAK1, XRCC3, SYCE1L, TBCB, TRMT112, PPAN, TMEM191A, MRPL23, TSEN34, LMAN2, TRMT61A, NME2, LSM10, KLHDC3, POLR2L, PKMYT1, C11orf68, CRYGC
